STAT2 (signal transducer and activator of transcription 2)
Homo sapiens, ChEA3 tissue library, cervix

Content: genes co-expressed with the factor in samples of this tissue

Co-expressed genes (300):
MFGE8, AEBP1, PLEKHA4, BGN, LAYN, COL6A2, THBS2, COL1A1, COL6A1, SERPING1, ISLR, TP53INP1, ADAMTS7, CYP7B1, COL6A3, MDK, C1R, SLC7A8, NYNRIN, NIPAL2, MAF, EMILIN1, COL13A1, COL8A2, CPXM1,
SERPINF1, ADAM33, PCDHGB2, RET, EGFL6, TRIB2, C1QTNF5, RNF144A, C1S, TENM4, SPON2, VCAM1, LRP1, MMP14, MXRA8, KIAA1755, PTGDR, COL14A1, GPNMB, XG, MXRA5, CYBRD1, SULF1, COL1A2, LRRN1,
THY1, DNAAF9, DCN, ADAMTS12, SFRP1, KIDINS220, RND3, SELENOP, MICAL1, WNT2, PKD2, WBP1L, EFEMP2, PCDHA6, MMP2, PAMR1, CTSO, STON1, LL0XNC01-240C2.1, OLFML3, FNDC4, AKAP19, SNAP91, LUM, PTK7,
TPST1, C14orf132, TCEAL7, PCDHGB7, METTL24, GNA14, MAN1A1, CORO2B, MYO1D, TAGLN, FMOD, ABCA6, HOXD12, HEPH, PCDHGA11, KCND2, PLPP4, SCN5A, TSPAN9, DEPP1, SGIP1, TMEM204, CTSK, ANGPTL2, PCDHGA12,
VAT1L, MXRA5Y, BRINP1, CTHRC1, CLIP2, CDO1, PCDHGB4, KCNK2, BMPR2, RAB9B, ZFYVE1, TCEAL2, PRRX1, PDGFRA, TMEM200A, ACSS3, COL24A1, SRPX2, PDPN, SPHKAP, HFM1, GSN, DOK5, MAGEL2, CTSB,
RUFY3, MAP1A, AMOT, NDN, RBM24, LPAR1, COL16A1, LOC100421166, MAGEH1, FAM162B, TCF4, PCDHGA3, H2BW2, U82695.9, SH3PXD2B, MGP, TMEM35A, GTF2IP4, CEMIP, RSPO1, ABCA9, NLGN1, FAM20A, SCARB2, ZDHHC1,
KANK2, TRIM5, UBE2D3P3, POMC, LRIG1, RP11-703I16.3, CCL11, LRCH2, CNTNAP3P1, CATSPERT, CCDC178, WIPI1, PCDHB3, MTCL3, RP11-798K23.5, CNRIP1, BEX4, PNMA8B, ADAMTS2, FAP, TMEM215, FOXO1, ZNF532, PCDHA7, MAPK10,
ZNF704, PKIG, APPL2, KIF3C, PCDHB5, ESR1, PCDHA3, SLC2A10, SLC40A1, EDA2R, EYA2, ANPEP, ZNF502, HYDIN2, ZNF454, MLPH, TBC1D3E, ZMAT4, PTN, HOXD13, MFAP4, HHIPL1, PDZRN3, LRRN4CL, PTGFR,
MMP11, PBXIP1, FBXO39, MMP3, SNX30, CYS1, LOXL1, EBF4, CLIP3, SNX9, NR0B1, C8orf48, TMEM132D, ASAP3, NEFM, RBMXP4, LRFN5, GPC6, EVC2, FRZB, TMSB15A, STMN2, GNG8, WT1, ARMCX1,
PXK, RXFP1, TIMP2, POSTN, IL17RD, DPP4, BCL2L10, PDGFRB, FBLN1, ST8SIA2, RFX8, KLHL24, TMEM252, HSPB6, MAGED4, CXCL12, RUNX1, LRRC17, RP11-578F21.10, ECM1, PCDHA8, PTPN13, ATP5PBP5, PDGFC, CDH11,
MAGED4B, TSHZ3, HSPB2-C11orf52, HPSE2, CD248, NFATC4, MIMS2, RP13-565O16.2, TBCK, GTF2A1L, FYCO1, PCDH18, PCDHGA4, MOXD1, NAP1L3, GPRASP2, ARHGAP31, IRS1, SERINC1, ALDH1A2, LTBP2, DCAF12L2, TACC1, KRTAP1-5, TMOD1,
CLDN11, ACP5, PLXDC2, SPOCK1, SPATA18, DKK3, SYNDIG1, TEK, KDR, FAM114A1, PCDHA2, F2R, TRANK1, GSC, TMEM150C, PLEKHH2, TMEFF1, TSPYL5, MAP1B, CDH20, EVC, RASL12, TNFSF12, CASP12, IL33
